Relations of Homo sapiens YTHDC1 in MSigDB transcription factor motif sets, through Pathway Commons

YTHDC1 has its expression controlled by E2F1; E2F4; E4F1; ETS2; FOXF2; FOXO1; FOXO4; MAZ; RB1; SP1; TAL1; TCF3; TFDP1; TFDP2.